microRNA set: negative regulation of lung ciliated cell differentiation (GO:1901247)
Species: Homo sapiens
Database: miEAA, GO Annotations indirect mature

microRNAs (5):
hsa-let-7d-5p hsa-let-7f-5p hsa-let-7g-5p hsa-let-7i-5p hsa-miR-98-5p
